# 17082175-Table2

Organism: Homo sapiens
Source: Harmonizome dataset GeneSigDB Published Gene Signatures
Set type: PubMedID
Association: gene-PubMedID associations by PubMedID of publication reporting gene signature
Measurement: association by data aggregation

Genes (76):
RN7SK, MAF, DOCK2, USB1, PRLR, DYM, PGBD5, ATR, DCLRE1C, PTPN21, ARFGEF2, ZNF292, TF, DUS4L, TPMT, POLR3G, BRWD1, IL7R, IMP4, PTPRC, CLPX, GOLPH3L, KCNMA1, TRIM22, RHBDF1,
TRA2B, STX11, EVPL, EML2, CAPN3, ZNF302, NR1D2, TRNAU1AP, KLHL3, PDCD10, PLAAT1, CHD2, ITCH, ABCA1, RAB11FIP4, SDR39U1, HACD1, CRISP3, LRIG2, CDH20, PIN1P1, FAAP20, ATP6V0A1, TPBG, SUPT20H,
PDZD2, RSPRY1, TMEM47, CABP5, NT5C1B-RDH14, FRMD4A, HSPG2, TIAM1, LMLN, ASB7, CEP70, TMEM258, PPM1B, COX15, POGLUT1, FTL, ACOT2, CSMD2, SEL1L, CES1, SCGB2A1, ENPP6, SCGB1D1, HNRNPA1P31, FIRRM,
STEAP1

Study: PMID:17082175
Link: http://genesigdb.org/genesigdb/signaturedetail.jsp?signatureId=17082175-Table2
